# ERCC4-ERCC1 complex

Organism: Homo sapiens
Source: Gene Ontology annotations
Aspect: cellular component
Evidence codes: IBA biological aspect of ancestor; IDA direct assay; IEA electronic annotation; IPI physical interaction

A heterodimeric nucleotide-excision repair complex that has endonuclease activity specific for bubble structures characteristic of certain DNA lesions. The subunits are known as XPF/ERCC4 and ERCC1 in mammals, and Rad1p and Rad10p in S. cerevisiae.

Genes annotated directly (4):
- ERCC1 (ERCC excision repair 1, endonuclease non-catalytic subunit): part of, IDA PMID:14690602; IPI PMID:16076955; IDA PMID:17055345; IBA
- ERCC4 (ERCC excision repair 4, endonuclease catalytic subunit): part of, IDA PMID:14690602; IPI PMID:16076955; IDA PMID:17055345; IDA PMID:32034146
- SLX4 (SLX4 structure-specific endonuclease subunit): colocalizes with, IDA PMID:19595721; IDA PMID:19596235; IDA PMID:19596236
- XRCC1 (X-ray repair cross complementing 1): part of, IEA

Identifier: GO:0070522
Synonyms: Rad1-Rad10 complex; XPF-ERCC1 complex
Parent terms: is a nucleotide-excision repair complex
